Set: lower dorsal lateral hypothalamic area
Species: Mus musculus (genes given as human orthologs)
Database: Harmonizome dataset Allen Brain Atlas Adult Mouse Brain Tissue Gene Expression Profiles
Set type: tissue
Association: gene-tissue associations by differential expression of gene across tissues
Measurement: gene expression by in situ hybridization

High expression (458):
HCRT C3AR1 NKAIN2 KRT34 CLDN12 TENT5A VSIG8 UCP1 NUBPL SLC12A4 KIF16B GPR62 WFDC5 PLA2G1B GABRP PMCH LSM1 USP34 CLCF1 RIPPLY2 BDH2 PIGL LRRC58 SLC1A4 PLA2G12A
CCDC68 LYSET FOXM1 NAGS SSPN WDR41 C9orf50 CEP68 FFAR2 RFX4 SHD CD177 NENF DOCK6 BPI ADRA2A TERB1 DGKA ZFR BRD1 GAN TEKTL1 UGT1A4 NDFIP1 ARMC3
S100A13 SLC30A5 STARD6 IL17F MBD6 RPS23 STK31 ZBTB40 NR2C1 ZNF25 DMBT1 ZC2HC1B LGALS2 XPC ARMC2 CHAF1A SELP DSCAM SYPL2 TMED10 BLOC1S6 EPPIN-WFDC6 SLC25A38 DAXX ZNF655
RALB FAM53A BMPER BCAP29 RBM27 QRFP NFKB2 BEX4 CDK18 LCN8 FNIP2 FEZF1 GJB3 YDJC NOPCHAP1 C1orf146 ANKRD2 RAB27B DHX57 RBM4 NRSN2 TXNDC17 ALK ZBTB5 FRMD8
MAPT SUSD1 TGM5 APMAP C4orf33 LDOC1 MALSU1 JAG1 GTF3C2 CRELD1 GRAMD1A COL6A6 RBM12 RABGAP1L CMTR1 RNASE13 TACR3 OTX1 KIF26A CNPY4 N4BP1 ANGPTL1 CIDEA GHR MACO1
LIMK1 TRNT1 PCCA TMEM59L GGA2 WASHC3 RPS26 CFI TUBAL3 RBM6 SETD1A PHOSPHO2 LTB4R SOFU1 FCRL5 PLAGL1 TYR ACSS1 SSR1 VAT1 PKP3 EXOC7 PCSK1 C19orf53 TMED3
ALDH1B1 FLT3LG TRIM39 SPMIP5 L3MBTL1 MORC3 EMC8 PRP4K LAPTM5 TBXT KIF15 CRYBG2 OSTC MYG1 ASB4 TAF1A ZNF202 ODF4 MICOS10 OS9 KIF17 FBXW10 SLC35A3 POLDIP3 KCNH6
ARHGAP24 SYCE3 ATP8A1 PLAC8 PIGY TAL2 ST6GALNAC1 RPS14 EXOSC5 PFDN5 MINAR2 AAMP IFT43 RPS27A TMC3 EDN3 RBBP9 IL7 MRPS33 ARAF HEXIM2 PI15 XPA TAC3 RPN2
ARID4A TAOK2 GNAI2 NKG7 RIMKLB RPS25 H2AZ2 CRYBA2 SPON2 XPO6 CD300LF PITHD1 HMGXB3 SERPINA5 ZCCHC3 GLO1 TOX4 TKT MKNK1 UBL5 RESP18 CRHR2 SHOC2 ZMYM5 PCTP
LRRN4CL GALR1 RAD54L2 TMEM183A EFCAB5 NR5A1 RIPK3 ABCB7 SLX4 TATDN1 SCN7A NFKB1 TIMP2 ARID3A A1BG PNMA8B TRIM17 MB ARL10 STK33 CWC25 C1orf174 FAM114A2 CCDC116 PLOD2
IL6R PGAP1 RWDD2A RBL1 SHKBP1 SLC36A4 WEE2 TNFRSF13C PAFAH1B2 DLK1 FXYD6 SDHAF2 VPS11 TLR9 ELL3 HACD4 BATF MAD2L1BP EBNA1BP2 CST7 AP2S1 RBM44 PKIA DCLRE1B LHFPL4
WDR1 BMAL2 COPG1 POLD4 COL2A1 NR2E3 NUCB2 ZNF383 GSTO1 GABRR2 CFAP276 ESYT3 PCBD1 MESD GPR35 PEG10 MTTP TEFM RHBDD2 FLOT1 MSH4 RAB5A SPATA33 RPL13A MLANA
TSGA13 ZNF689 LRRC72 TAF4 PLAUR MSRB2 CPA6 TRO SSR4 RFTN1 AVPR1A SLC25A21 RRAD NOX4 ACBD7 ATXN10 GPR107 EFCAB11 FAM149A CLK3 SRSF1 BTBD7 ZNF142 UCHL3 CPLANE1
RINL GPX3 IBA57 C6orf163 CNPY3 VAMP4 TMPRSS11A SLC9A6 LTA4H FBXO17 HTR2B GALNS C3orf70 PEX3 CTC1 GPR101 NIT2 C22orf23 TBX19 ZNF112 ZNF395 DDOST CEP170 ARL6 STAT5B
LARS2 MAGOHB HDAC11 GALNT2 MORN1 CBY3 TXNDC5 IQCK TMX1 CNTROB ASB9 CNST PACC1 AMY2B ZDHHC20 B4GALT3 ERP29 PHKA1 BICDL2 CCDC138 TRHR ANAPC5 SV2A WDR11 IRF8
AIDA SAMHD1 ST6GALNAC6 TTC7A DNAJA3 LETMD1 CDH3 IGF2 NMRK1 ADGRG2 PPAN PCDH11X ASAH1 MGAT4A TAPBP ZC3H12D PHF1 CCR10 CCDC82 ADAD2 RPS15 IL36A CDK20 COLEC11 ZNF579
NME3 PANX1 ITGA10 ROS1 C17orf58 CD200 SORCS3 RAB9B C8orf82 STK26 GOSR1 F2RL2 ISL2 RAD51B CTPS2 KLHL29 DNTTIP1 AKR1C4 CCT6A VWA2 VPS28 ZHX1 BAIAP2L2 TICRR COQ7
CAAP1 SLC44A2 TP53INP1 ABCC9 ORMDL1 FILIP1L RALBP1 CFDP1 RPS15A IGF1 DNAJB8 GHRHR HYPK RD3 RPL37A FZD5 RFC5 C6orf141 PCYOX1 IL27RA WNT16 HIP1R USP50 FBXO10 OBSCN
TOE1 SSH1 FTH1 AHCY GABRQ VDR JPH2 ZNF250

Low expression (406):
COL4A6, NUP210L, CRYBG3, CCNA1, THOC1, KRT79, PHEX, TRIM8, RNF20, CEP72, VPS36, TRIML1, HK3, NFATC4, MFRP, TPCN1, AMPD1, PCGF3, SPPL2C, EIF2AK1, NUDT22, GTSF1L, HIF1AN, UBTD2, NPM3,
NOP10, ZNF438, PPARGC1B, PEX10, DRC11, GPKOW, DPP3, PLGRKT, GPCPD1, POLL, S100A3, MRC2, FOXK1, TAF5L, ZSCAN30, GIMAP1-GIMAP5, RBMX, CDKN2AIP, IL1RAPL2, HES2, HOXC4, LPP, DPPA2, HPS4, TICAM2,
TGM4, MAN1C1, TMED6, SLC35E2B, ALOXE3, C18orf54, OR52I2, PLEKHG5, TSTD1, CMTM2, HARBI1, KCNS2, DLGAP3, NEDD1, ASB11, CSTF1, GAB3, CKLF, TRIM33, CCNO, OR10J5, SPECC1, EFHC1, HAL, PRKD2,
BDKRB2, CNEP1R1, ACKR4, KIF9, FIRRM, ICE2, PRPS2, MLLT10, LRP4, EPHA2, COPS9, HKDC1, HOXC12, EQTN, PIGB, SPACA9, VWA3B, MBD2, OTC, CYP2C18, TBXA2R, PDZRN3, KCNK6, GRAMD2A, MAPKAPK2,
RAB7A, GFOD1, DGKZ, MPPED2, EXOC5, PDE6H, GLT1D1, PKD1L3, SRARP, CRTAM, ADGRA2, SRSF11, ANKRD12, C3orf18, CTLA4, POP5, LBR, VRK1, TMED5, CIMAP1A, ZNF354C, PCDHGA4, SPRY3, COX11, TAMM41,
TMEM135, C11orf86, YBX2, PRR29, ZKSCAN5, FAAH, SLC4A5, EPHX4, CCDC13, IFT54, VSIG10, CHST14, C1QTNF9B, MIDEAS, SNIP1, ZNF274, BDKRB1, SCNN1A, SLC38A9, CTSK, CIP2A, HEATR5A, APOB, DHX16, RBPJ,
ETFB, DUSP12, DUSP18, ABRAXAS1, CCDC126, LRRIQ3, KLHL40, ACTR6, BZW2, PTPRS, C17orf67, NINL, TADA1, TAS2R4, PODN, POLR2G, ZNF800, KCTD17, ZFP2, C16orf46, CFAP299, COQ9, KLF12, ELAPOR2, MRPL46,
TRIM11, IFT70B, RINT1, SRSF9, ALG1, CHST15, DIPK2A, RPAIN, TEDC2, PRCP, SLC37A4, FBXW7, CYP2R1, NOL10, BCL9L, RNF182, ZDHHC13, SNX17, MUSK, ZNF513, LRRIQ1, WRN, PLEKHA5, SELENOI, EIF1AD,
TAF4B, TOMM40, PDE6C, CLEC16A, TMEM45A, PTPN4, CXCR5, RUFY4, DOCK3, OR51F2, CFAP157, EEF1AKMT2, SAXO2, CHERP, LAMTOR3, COQ8A, TMEM256, NFAM1, KLRG2, ISG20L2, CFL1, MTFP1, KRT35, MYSM1, GPR151,
CEP126, GRM4, SCARF2, YAE1, UBQLN3, PPP1R13B, FCAMR, KLB, KCP, GINS3, TWIST1, FAM171A2, ECRG4, POLH, E2F8, TCF12, ACBD5, A4GNT, BIN3, DRP2, SPOPL, ZNF382, H3C8, MRGPRX1, PABPN1L,
C5orf63, PLEKHG6, CYP3A7, GRB14, WASHC5, IFNK, SLC66A1, CFLAR, OTOP1, ASPH, OVOS2P, PIP5K1C, PATE2, TP53INP2, RAB5IF, PADI1, LATS2, GPBAR1, SHOX2, PAQR9, MEX3C, METTL13, MYF5, C6orf120, FBXO24,
LRRC8B, CENPP, PRRG2, ACP3, FBXO16, METTL3, ASCC1, HOXA7, ZNF780B, SPATC1, PIH1D1, NAPA, SMIM7, KIF2B, NOTUM, TNRC18, AOC2, LPAR3, IRAK4, BSN, ECM2, PLPBP, KPNA2, NANOG, LZTS1,
SOAT1, CCDC28B, USF3, RAB10, RLIG1, SUCNR1, CAMK1D, SLC46A1, CFL2, ACVR2A, SH2D4A, ZFP37, SMCO2, AP5S1, HAS1, GPR119, MTRF1L, OR1J1, UMODL1, ATAD2, TKTL2, PI4K2B, ATP10A, PRADC1, SLC9A3,
TRIM16, GIGYF2, TM4SF4, LEP, ANXA11, FSCN3, ZMYM1, UBXN1, ARHGAP42, USP44, CA5B, ZNF473, DIO2, HDX, GATAD2A, H2BC7, C10orf62, RSPH14, PGBD1, GPR18, ITK, RNASEH1, PLIN5, ARAP1, LSR,
ARAP2, PURB, EMC10, PIGO, CEBPE, GID4, INIP, BNIP1, MECR, TSPAN5, GLRX2, CCNY, KIF1C, PCDHAC2, MMS22L, AREL1, PPP3CC, LSMEM1, PDCD10, KCNJ3, PAQR3, MXD1, FHIT, SPATA22, MAN2A1,
SERPINB9, CFP, CACNB4, ZNF691, TRIM37, CDC42BPG, NCBP1, STK10, SHC1, RPE65, C5AR1, CBX6, OSM, SNRNP200, MDFIC, STAR, UTP25, ING3, PEX11A, C8B, ROBO3, LRRC8E, KRTAP15-1, ADAMTS7, ABCD2,
ZNF585A, MYADM, TRIM60, RBP2, PILRB, OGFOD2
